Organism: Homo sapiens
Source: Harmonizome dataset Allen Brain Atlas Adult Human Brain Tissue Gene Expression Profiles
Set type: tissue
Association: gene-tissue associations by differential expression of gene across tissues
Measurement: gene expression by microarray

High expression (142):
OR1N2, SLC25A52, ZBTB45, HERC6, RNF214, MAST4, TNFRSF4, OMP, SPATA22, METTL21A, TAC4, OTUD7A, ENDOV, FERRY3, LOC646548, RELB, ASPM, ANTKMT, TOX4, TMEM183A, PRNP, BRI3BP, DTL, TMEM255B, FEM1B,
KCNA2, LOC494141, STARD13, SSH2, WDR24, POMK, VCX3A, RNF121, SATB2-AS1, H1-6, C1QTNF4, SPIRE1, LSM11, KCNJ8, EMILIN3, PP12613, ATP5MK, DUXAP10, GNB1, PELI3, DHX8, USF1, ARFGAP1, LINC00545, DUSP7,
THOP1, CLASP2, TARS2, SERF1A, NCKIPSD, OR8H3, STAP2, HECA, CEP63, EGFL7, TNNT2, GOPC, OXNAD1, TIMM10B, THEMIS, TPK1, MKX, LOC100129321, ATP6V0A1, MAGI3, TAF13, PRSS16, GPR21, PROKR2, TMEM126A,
GFRA2, RNF38, UBQLN4, MRPS18C, FKBP8, TMEM121, PTPN14, SPCS3, SHROOM2, MED31, NDUFB5, TPGS1, BCL2L2, ZBTB7C, TM6SF1, GSTO1, POLDIP2, MON1A, NDUFA8, ARG1, PCDHB9, CCSAP, MCF2L2, GPR20, NPBWR2,
OVOL3, NDUFA1, PSMD7, DPP4, LAGE3, MRPS30, RANBP9, IL36R, GPN2, TICAM1, SULT4A1, SCAMP5, COX15, RNF34, PRKAR1B, IP6K1, CLSTN2, SH2D1B, PTCHD4, COG8, ZBTB7A, MED21, LGI4, AMIGO1, STIM2,
PSMD2, TNNT3, SIK2, BTBD8, ENTPD4, TMEM170B, LMOD3, KRR1, TRMT10C, GPRASP3, TMEM244, CHGA, SLC33A2, PTPN9, DIRAS2, NKPD1, ODAD2

Low expression (464):
AOC3, CD163, HKDC1, B4GALT1, KCNMB1, SMAD6, OSTCP1, NDNF, HLA-L, TPM2, SLC4A5, PLA1A, MARCO, CFAP298, HLA-K, WFDC3, MOV10, MTM1, TMEM220, RCOR3, KCNJ13, GBP1, FOXF1, SOCS1, JPH2,
MFAP4, LCE6A, GOLGA2P11, S100A4, LOC440570, APLNR, CD19, DNAJC9, KCNJ5-AS1, TTLL9, LAPTM4A, FOXA3, DNAAF8, GPR39, SLC22A5, BCL2L15, CFAP97, OGN, NUCB2, MSLN, RAMP2, MTMR8, HMGB1P16, ACO1, ANGPT2,
PCDH18, ITIH2, SLC5A12, FAR2P1, TMBIM4, PLP2, CEACAM1, PTGIR, TMEM88, SPRR2C, MGA, CIMIP7, PGBDF, HLA-F, MYH11, RNF222, TOGARAM2, ACP3, TREX1, RSU1, CD93, KRTAP4-12, ZNF274, CASP4, TCL6,
RWDD4, TPT1-AS1, IQCF2, OTC, NPR1, CAPN8, TAGAP, TRIP10, LOC649330, OR2Y1, LOC341378, LOC284648, HTR6, HNRNPUL1, DEFB124, SNX33, HAND2, ACP5, ACTG2, CD1B, KLF14, MTMR11, DDR2, PCDHGB6, OR2A1,
NUSAP1, PPBP, IL20RB, DDX19A, IL3RA, TAL2, DEFB123, JAML, ITIH3, STGC3, HMGN3, ZFP90, PAK4, EGFL8, SPARC, KRT78, HLA-H, HEYL, SPACA3, CD69, SVIL, TBX6, COL6A3, MORC1, CSNK1A1L,
ARHGEF15, NME4, ADGRF1, LCAT, LOC286359, GDF15, RRH, KCNK17, SMCR5, DIRC1, NXF2, TREML1, MAP3K2, FAM3D, JCHAIN, FLNA, TFG, VEGFC, RIOK2, NR6A1, PLG, SPPL2C, SPART-AS1, LINGO4, DCDC2B,
LOC391722, PRCD, LINC01530, NIBAN1, IDH1, MGC70870, CCDC85C, CCL19, C6orf141, ITGAL, SPDYE2, TRIM72, GAB3, CLEC1A, GDPD3, SNORD14E, HOXC5, ASPG, ECHDC2, NBEAL2, DRICH1, GNRH2, TTLL2, ARB2A, NBPF3,
AQP2, TNFRSF19, MAB21L2, ATAD3C, NPY4R, PINLYP, PHF10, NCR3, HLA-DQA1, CCDC185, ALPG, DSCR10, ALG11, AMBN, NIBAN2, CCL5, HLA-C, CASP2, PKLR, LINC02693, KRTAP6-3, WTIP, ANP32E, UGT2B17, HLA-A,
HCG4, AXL, EME2, MAPT-AS1, G6PC1, HNF1A, ZNF443, NOP56P2, KRABD1, ADRB3, GRTP1, LY9, SLC43A1, CAPS, DHRS4L2, NEU2, AGBL2, TSPAN11, SIX3, CD151, ASB15, PANX3, MSLNL, ACTA2, PXN,
CRACR2B, TPH1, MICB, TCN2, TAAR5, LINC02249, PCDHA8, VHRT, PTGDR2, HLA-E, TP53INP1, UGT1A9, MFRP, TTC36, FCER1G, GZMH, PHC1, GORASP1, TMEM253, PRRG4, CTSG, PHC3, RAET1K, C1orf210, NAGS,
UPK2, HLA-B, TTLL3, MC5R, CLEC2B, KCNE3, KIF20A, PCMTD2, NUB1, SRGN, DRC12, HLA-DPB2, NUPR1, GABRR3, PLA2G1B, ANKRD20A7P, HSPC081, SLC44A2, CLCNKB, PEAR1, ZNF840P, SMCHD1, CNGB1, IL37, MDFI,
HIC1, HNF1A-AS1, FMO2, NAT8B, MSR1, TEX44, LAX1, OR10P1, CCL16, CXCL1, EPB41L4A-AS2, EPHA1, COL3A1, GPR119, SIGLEC17P, ACSL5, SMG6, TRIM8, LRP6, LPP, RNF126, RUFY3, HLA-J, CCDC102A, ZNF107,
NR2F2, PXDC1, ASB12, NOTCH3, RGS22, THSD7A, DPF2, CENPC, CASP1, HSPA6, PRSS58, EBF1, ANKRD22, MOB3C, ELF1, LILRP2, SBDSP1, NFE2, TAOK2, APOA4, PCOLCE, DOCK6, AK8, LOC727916, SLC5A2,
SPRR2E, NMUR1, AQP5, BTN2A1, CABP5, OTUD1, HRH3, ATP13A5, MMP21, PHYHD1, PRDM6, MDK, OR6C76, RAB13, MS4A6A, CEACAM20, CHRNA6, CRCT1, USP53, COL8A1, FAAP20, TLR10, C5AR1, MTMR9LP, ZIC2,
PHF1, ZNF646, ATP5F1EP2, TNFAIP3, SLC16A11, APOBR, SCAF1, BAGE3, SP100, GJA9, SRSF10, DLEC1, OR51S1, PROKR1, DNAJC13, MTND4P12, FHIP2B, RBM25, SMAD7, LOC157562, ATP8B3, LGR4, PCP2, EXOC3L2, FLYWCH2,
MIXL1, NFKBID, NPM1, RELN, UEVLD, HLA-DQA2, PABPC3, IL27, SCRT2, OSM, THSD4, TNMD, ZNF117, NXF5, CP, MRPL45P2, ACKR4, OR52N2, RARG, ITGB3, TRIM55, RWDD3, OR4K2, NEK8, OR1L4,
CLCA1, EEF1A1P9, ARHGAP45, GLYAT, SLC22A4, PDZK1, COL27A1, FHL5, EIF4A1P4, GIPC3, FAM163A, RAB27A, FZD7, EFCC1, C7, MAGEB16, LGALS14, S100A8, SHE, CALB2, CHRNG, C17orf67, GPX5, NIPAL1, EEF1AKMT3,
CPS1, CA5A, MAB21L3, SLC6A10P, LOC100128416, MAGEA12, PROCR, HMGN1, FITM1, LPAR4, GPBAR1, PRSS55, RAVER2, LOC100131294, SOS2, SIM2, LMO2, SEC14L4, EEF1A1P12, NSUN7, ZNF730, FLT3LG, AP3S2, UNK, B2M,
PCDHGB7, HEXA-AS1, TAGLN, KIAA1143, OR1J4, XAGE3, RPL24, RARA, SCML1, ECSCR, ZNF683, CLK1, MARVELD2, SSUH2

Set: superior parietal lobule, right, superior bank of gyrus
